Cell type: Cancer stem cell, Undefined, Ovarian Cancer
Species: Homo sapiens
Database: CellMarker 2.0
Papers: Stem cell markers: insights from membrane proteomics?. Proteomics 2008 (PMID 19016515) | Stem cells in normal development and cancer. Progress in molecular biology and translational science 2010 (PMID 21075331) | gamma-Secretase Inhibitor, DAPT Inhibits Self-renewal and Stemness Maintenance of Ovarian Cancer Stem-like Cells In Vitro. Chinese journal of cancer research = Chung-kuo yen cheng yen chiu 2011 (PMID 23482909) | Cancer stem cell marker CD90 inhibits ovarian cancer formation via beta3 integrin. International journal of oncology 2016 (PMID 27633757) | Cancer stem cell-targeted therapeutics and delivery strategies. Expert opinion on drug delivery 2016 (PMID 27866420)
Tissue: Undefined
Condition: Ovarian Cancer

Marker genes (10):
- AMACR (alpha-methylacyl-CoA racemase): company (PMID )
- ASTL (astacin like metalloendopeptidase): company (PMID )
- BCRP1 (BCR pseudogene 1): review (PMID 27866420)
- CD24 (CD24 molecule): company (PMID )
- CD44 (CD44 molecule (IN blood group)): company (PMID ); experiment (PMID 23482909); review (PMID 19016515, 27866420)
- ENG (endoglin): company (PMID )
- KIT (KIT proto-oncogene, receptor tyrosine kinase): reported as CD117; company (PMID ); experiment (PMID 23482909); review (PMID 27866420)
- MYD88 (MYD88 innate immune signal transduction adaptor): review (PMID 19016515)
- PROM1 (prominin 1): reported as CD133; company (PMID ); experiment (PMID 23482909); review (PMID 21075331, 27866420)
- THY1 (Thy-1 cell surface antigen): reported as CD90; experiment (PMID 27633757)
